# N-acylneuraminate cytidylyltransferase activity

Organism: Homo sapiens
Source: Gene Ontology annotations
Aspect: molecular function
Evidence codes: IBA biological aspect of ancestor; IDA direct assay; IEA electronic annotation

Catalysis of the reaction: CTP + N-acylneuraminate = diphosphate + CMP-N-acylneuraminate.

Genes annotated directly (1):
- CMAS (cytidine monophosphate N-acetylneuraminic acid synthetase): enables, IDA PMID:11602804; IEA; IBA

Identifier: GO:0008781
Synonyms: CTP:N-acylneuraminate cytidylyltransferase activity
Parent terms: is a cytidylyltransferase activity
